# ATAGABALIN

Organism: Homo sapiens
Source: DGIdb

Targets (26):
- CACNA1A (calcium voltage-gated channel subunit alpha1 A): modulator; ChEMBL
- CACNA1B (calcium voltage-gated channel subunit alpha1 B): modulator; ChEMBL
- CACNA1C (calcium voltage-gated channel subunit alpha1 C): modulator; ChEMBL
- CACNA1D (calcium voltage-gated channel subunit alpha1 D): modulator; ChEMBL
- CACNA1E (calcium voltage-gated channel subunit alpha1 E): modulator; ChEMBL
- CACNA1F (calcium voltage-gated channel subunit alpha1 F): modulator; ChEMBL
- CACNA1G (calcium voltage-gated channel subunit alpha1 G): modulator; ChEMBL
- CACNA1H (calcium voltage-gated channel subunit alpha1 H): modulator; ChEMBL
- CACNA1I (calcium voltage-gated channel subunit alpha1 I): modulator; ChEMBL
- CACNA1S (calcium voltage-gated channel subunit alpha1 S): modulator; ChEMBL
- CACNA2D1 (calcium voltage-gated channel auxiliary subunit alpha2delta 1): modulator; ChEMBL
- CACNA2D2 (calcium voltage-gated channel auxiliary subunit alpha2delta 2): modulator; ChEMBL
- CACNA2D3 (calcium voltage-gated channel auxiliary subunit alpha2delta 3): modulator; ChEMBL
- CACNA2D4 (calcium voltage-gated channel auxiliary subunit alpha2delta 4): modulator; ChEMBL
- CACNB1 (calcium voltage-gated channel auxiliary subunit beta 1): modulator; ChEMBL
- CACNB2 (calcium voltage-gated channel auxiliary subunit beta 2): modulator; ChEMBL
- CACNB3 (calcium voltage-gated channel auxiliary subunit beta 3): modulator; ChEMBL
- CACNB4 (calcium voltage-gated channel auxiliary subunit beta 4): modulator; ChEMBL
- CACNG1 (calcium voltage-gated channel auxiliary subunit gamma 1): modulator; ChEMBL
- CACNG2 (calcium voltage-gated channel auxiliary subunit gamma 2): modulator; ChEMBL
- CACNG3 (calcium voltage-gated channel auxiliary subunit gamma 3): modulator; ChEMBL
- CACNG4 (calcium voltage-gated channel auxiliary subunit gamma 4): modulator; ChEMBL
- CACNG5 (calcium voltage-gated channel auxiliary subunit gamma 5): modulator; ChEMBL
- CACNG6 (calcium voltage-gated channel auxiliary subunit gamma 6): modulator; ChEMBL
- CACNG7 (calcium voltage-gated channel auxiliary subunit gamma 7): modulator; ChEMBL
- CACNG8 (calcium voltage-gated channel auxiliary subunit gamma 8): modulator; ChEMBL
